Curated Gene Ontology annotations of one organism
Evidence codes: ISS sequence or structural similarity

mitochondrial inner membrane (cellular component, GO:0005743)
- MT-CYB (Cytochrome b): located in, ISS

Organism: Crocidura watasei
